Compound: PD004902
Species: Homo sapiens
Database: Probes & Drugs

Targets (4):
- PNMT (phenylethanolamine N-methyltransferase): biochemical pActivity 6.62
- ADRA2C (adrenoceptor alpha 2C): biochemical pActivity 4.42
- ADRA2A (adrenoceptor alpha 2A): biochemical pActivity 4.42
- ADRA2B (adrenoceptor alpha 2B): biochemical pActivity 4.42
